# 19224407-Table3

Organism: Homo sapiens
Source: Harmonizome dataset GeneSigDB Published Gene Signatures
Set type: PubMedID
Association: gene-PubMedID associations by PubMedID of publication reporting gene signature
Measurement: association by data aggregation

Genes (12):
AGTR1, DDIT4, DLGAP1, ECM2, FN1, GPC4, HOXA5, HOXB6, ID1, LTBP1, NFIB, TM4SF1

Study: PMID:19224407
Link: http://genesigdb.org/genesigdb/signaturedetail.jsp?signatureId=19224407-Table3
